perphenazine
Homo sapiens, DSigDB

Evidence: text mining of abstracts

Genes named with it (1):
- TNFRSF13C (TNF receptor superfamily member 13C): PMID 24274263, 22271354, 24242756, 22817951, 22244023, 23385039
